Organism: Homo sapiens
Source: Enrichr library GO Biological Process 2026
Set type: genes annotated to a Gene Ontology biological process
Resource: http://www.geneontology.org/

Genes (18):
- ATM (ATM serine/threonine kinase)
- ERCC1 (ERCC excision repair 1, endonuclease non-catalytic subunit)
- ERCC4 (ERCC excision repair 4, endonuclease catalytic subunit)
- MCRS1 (microspherule protein 1)
- NBN (nibrin)
- PARP1 (poly(ADP-ribose) polymerase 1)
- PINX1 (PIN2 (TERF1) interacting telomerase inhibitor 1)
- RAD50 (RAD50 double strand break repair protein)
- RTEL1 (regulator of telomere elongation helicase 1)
- SLX1A (structure-specific endonuclease subunit SLX1A)
- SLX4 (SLX4 structure-specific endonuclease subunit)
- SMG6 (SMG6 nonsense mediated mRNA decay factor)
- SRC (SRC proto-oncogene, non-receptor tyrosine kinase)
- TERF1 (telomeric repeat binding factor 1)
- TERF2 (telomeric repeat binding factor 2)
- TERF2IP (TERF2 interacting protein)
- TNKS (tankyrase)
- TNKS2 (tankyrase 2)

Gene list: Negative Regulation of Telomere Maintenance (GO:0032205)
